Organism: Xenopus laevis
Source: Alliance of Genome Resources disease annotations
Evidence codes: IEA electronic annotation

Associated genes (23):
- bcl10.L (BCL10, immune signaling adaptor L homeolog): implicated via orthology, IEA based on BCL10 (Hsa)
- bcl10.S (BCL10, immune signaling adaptor S homeolog): implicated via orthology, IEA based on BCL10 (Hsa)
- ccna1.L (cyclin A1 L homeolog): marker via orthology, IEA based on CCNA1 (Hsa)
- ccna1.S (cyclin A1 S homeolog): marker via orthology, IEA based on CCNA1 (Hsa)
- ccnd2.L (cyclin D2 L homeolog): marker via orthology, IEA based on CCND2 (Hsa)
- ccnd2.S (cyclin D2 S homeolog): marker via orthology, IEA based on CCND2 (Hsa)
- fas.S (Fas cell surface death receptor S homeolog): marker via orthology, IEA based on FAS (Hsa)
- fgfr3.L (fibroblast growth factor receptor 3 (achondroplasia, thanatophoric dwarfism) L homeolog): implicated via orthology, IEA based on FGFR3 (Hsa)
- fgfr3.S (fibroblast growth factor receptor 3 (achondroplasia, thanatophoric dwarfism) S homeolog): implicated via orthology, IEA based on FGFR3 (Hsa)
- gstm1.S (glutathione S-transferase mu 1 S homeolog): implicated via orthology, IEA based on GSTM1 (Hsa)
- kit.L (KIT proto-oncogene receptor tyrosine kinase L homeolog): implicated via orthology, IEA based on KIT (Hsa)
- kit.S (KIT proto-oncogene receptor tyrosine kinase S homeolog): implicated via orthology, IEA based on KIT (Hsa)
- mgmt.L (O-6-methylguanine-DNA methyltransferase L homeolog): implicated via orthology, IEA based on MGMT (Hsa)
- mgmt.S (O-6-methylguanine-DNA methyltransferase S homeolog): implicated via orthology, IEA based on MGMT (Hsa)
- pcna.L (proliferating cell nuclear antigen L homeolog): marker via orthology, IEA based on PCNA (Hsa)
- pcna.S (proliferating cell nuclear antigen S homeolog): marker via orthology, IEA based on PCNA (Hsa)
- plaat3.L (phospholipase A and acyltransferase 3 L homeolog): marker via orthology, IEA based on PLAAT3 (Hsa)
- rnf4.L (ring finger protein 4 L homeolog): marker via orthology, IEA based on RNF4 (Hsa)
- rnf4.S (ring finger protein 4 S homeolog): marker via orthology, IEA based on RNF4 (Hsa)
- sall4.L (spalt-like transcription factor 4 L homeolog): marker via orthology, IEA based on SALL4 (Hsa)
- sall4.S (spalt-like transcription factor 4 S homeolog): marker via orthology, IEA based on SALL4 (Hsa)
- stk11.L (serine/threonine kinase 11 L homeolog): implicated via orthology, IEA based on STK11 (Hsa)
- stk11.S (serine/threonine kinase 11 S homeolog): implicated via orthology, IEA based on STK11 (Hsa)

Further genes annotated to more specific terms (34):
alx4.L, alx4.S, ar.L, c3.L, c3.S, cfb.L, cfb.S, chit1.S, colec11.L, cxcl8a.L, cxcl8a.S, gata4.L, gata4.S, ggt1.L, ggt1.S, gstp1.L, hoxd13.L, hoxd13.S, lta.L, lta.S, mbl2.L, myd88.L, myd88.S, rxfp2.L, rxfp2.S,
slc11a1.L, slco1b3.L, slco1b3.S, tap2.L, tlr1.L, tlr2.L, tlr2.S, tnf.L, tnf.S

Disease: testicular disease
Pathological processes of the TESTIS.
Identifier: DOID:2519
Synonyms: disorder of testis; testicular diseases; testicular disorder; testis disorder
Parent terms: is a gonadal disease; is a male reproductive system disease
Child terms with annotated genes: leprosy (19); cryptorchidism (10); Testicular Neoplasms (5)
